# intracellular protein-containing complex

Organism: Gallus gallus
Source: Gene Ontology annotations
Aspect: cellular component
Further genes annotated only to more specific terms: 684
Evidence codes: IEA electronic annotation

A protein-containing complex located intracellularly.

Genes annotated directly: part of, IEA (5):
- ASPSCR1 (ASPSCR1, UBX domain containing tether for SLC2A4)
- DARS (aspartyl-tRNA synthetase)
- EEF1E1 (eukaryotic translation elongation factor 1 epsilon 1)
- STK11 (serine/threonine kinase 11)
- STRADA (STE20-related kinase adaptor alpha)

Identifier: GO:0140535
Parent terms: is a protein-containing complex
Child terms with annotated genes: ubiquitin ligase complex (245); proteasome complex (40); fatty acid synthase complex (1); proteasome core complex (13); cAMP-dependent protein kinase complex (6); CAAX-protein geranylgeranyltransferase complex (2); calcium- and calmodulin-dependent protein kinase complex (1); calcineurin complex (2); protein kinase CK2 complex (3); aminoacyl-tRNA synthetase multienzyme complex (7); protein N-acetylglucosaminyltransferase complex (1); proteasome core complex, alpha-subunit complex (7); TRAPP complex (11); CCR4-NOT complex (11); CCR4-NOT core complex (5); beta-catenin destruction complex (8); RNA polymerase complex (73); glutamyl-tRNA(Gln) amidotransferase complex (3); BLOC complex (14); protein acetyltransferase complex (75); ubiquitin conjugating enzyme complex (4); mannosyltransferase complex (5); nucleotide-activated protein kinase complex (7); guanyl-nucleotide exchange factor complex (19); 4-aminobutyrate transaminase complex (1); ribonuclease H2 complex (2); CBM complex (4); I-kappaB/NF-kappaB complex (2); elongator holoenzyme complex (5); BRCA2-MAGE-D1 complex (1); RNA cap binding complex (12); aryl hydrocarbon receptor complex (9); TOR complex (11); DNA polymerase complex (17); DBIRD complex (1); methionine adenosyltransferase complex (3); nonhomologous end joining complex (8); CRD-mediated mRNA stability complex (4); tRNA-splicing ligase complex (7); centralspindlin complex (3); cytosolic [4Fe-4S] assembly targeting complex (6); ciliary transition fiber (8); BORC complex (6); protein folding chaperone complex (27); centriolar subdistal appendage (6); endonuclease complex (35)
